Organism: Homo sapiens
Source: miEAA, miRTarBase mature

microRNAs (23):
- hsa-miR-1247-3p
- hsa-miR-1827
- hsa-miR-1909-3p
- hsa-miR-1910-3p
- hsa-miR-2467-3p
- hsa-miR-3612
- hsa-miR-377-5p
- hsa-miR-4257
- hsa-miR-4270
- hsa-miR-4300
- hsa-miR-4441
- hsa-miR-5591-5p
- hsa-miR-6086
- hsa-miR-6132
- hsa-miR-650
- hsa-miR-6511a-5p
- hsa-miR-6511b-5p
- hsa-miR-6722-3p
- hsa-miR-6726-5p
- hsa-miR-6754-5p
- hsa-miR-6811-5p
- hsa-miR-6836-5p
- hsa-miR-920

microRNA set: NIF3L1
